Organism: Mus musculus
Source: RegNetwork

Targets (1):
Hnf1b

Regulator: Hsf2bp (heat shock transcription factor 2 binding protein)
